Organism: Homo sapiens
Source: Harmonizome dataset HPO Gene-Disease Associations
Set type: phenotype
Association: gene-phenotype associations by mapping disease genes to disease phenotypes
Measurement: association by data aggregation

Genes (17):
ABCG5, ABCG8, CALR, CISD2, DTNBP1, GATA1, HPS6, ITGA2B, ITGB3, KCNJ1, NBEAL2, P2RY12, PLAU, RUNX1, SH2B3, THPO, VWF

Gene list: impaired platelet aggregation
An abnormality in the rate and degree to which platelets aggregate after the addition of an agonist that stimulates platelet clumping. Platelet aggregation is measured using aggregometer to measure the optical density of platelet-rich plasma, whereby platelet aggregation causes the plasma to become more transparent. (Human Phenotype Ontology, HP_0003540)
Link: http://compbio.charite.de/hpoweb/showterm?id=HP:0003540
